Organism: Escherichia coli K-12
Source: Gene Ontology annotations
Aspect: biological process
Evidence codes: IBA biological aspect of ancestor; IDA direct assay; IEA electronic annotation; IMP mutant phenotype

Genes annotated directly (9):
- cyoB (cytochrome bo3 subunit 1): acts upstream of or within, IDA PMID:2544445; IMP PMID:8399424 | involved in, IDA PMID:11017202; IBA
- nuoN (NADH:quinone oxidoreductase subunit N): involved in, IMP PMID:23864658
- nuoL (NADH:quinone oxidoreductase subunit L): involved in, IMP PMID:21417432; IBA
- nuoM (NADH:quinone oxidoreductase subunit M): involved in, IMP PMID:18590697; IBA
- cyoD (cytochrome bo3 subunit 4): acts upstream of or within, IDA PMID:2544445 | involved in, IDA PMID:11017202; IEA; IBA
- cyoA (cytochrome bo3 subunit 2): acts upstream of or within, IDA PMID:2544445 | involved in, IDA PMID:11017202
- cyoC (cytochrome bo3 subunit 3): acts upstream of or within, IDA PMID:2544445 | involved in, IDA PMID:11017202; IBA
- hyfD (hydrogenase 4 component D): involved in, IBA
- nuoB (NADH:quinone oxidoreductase subunit B): involved in, IMP PMID:16807239; IBA

Complexes and other annotated entities (1):
- Cytochrome bo3 ubiquinol oxidase complex: involved in, IDA PMID:11017202

GO term: electron transport coupled proton transport
The transport of protons against an electrochemical gradient, using energy from electron transport.
Identifier: GO:0015990
Parent terms: is a energy coupled proton transmembrane transport, against electrochemical gradient
